Disease: Winchester syndrome
Species: Mus musculus
Database: Alliance of Genome Resources disease annotations
Description: A syndrome that is characterized by a loss of bone tissue particularly in the hands and feet.
Identifier: DOID:0080696
Synonyms: MMP14-RELATED CONDITION; Winchester disease; Winchester-Grossman disease; Winchester-Grossman syndrome; WNCHRS
Parent terms: is a osteoporosis; is a syndrome; is a Osteolysis; is a Growth Disorders; is a Contracture; is a Multiple Abnormalities; is a Corneal Opacity
Evidence codes: IEA electronic annotation

Associated genes (1):
- Mmp14 (matrix metallopeptidase 14 (membrane-inserted)): implicated via orthology, IEA based on MMP14 (Hsa)
